# epidermolytic hyperkeratosis 2A

Organism: Homo sapiens
Source: Alliance of Genome Resources disease annotations
Evidence codes: IAGP association of genotype and phenotype

An epidermolytic hyperkeratosis that is characterized by blistering, keratoderma, and erythroderma that has material basis in heterozygous or homozygous mutation in the keratin-10 gene on chromosome 17q21.

Associated genes (1):
- KRT10 (keratin 10): implicated, IAGP

Identifier: DOID:0061223
Synonyms: EHK2A; epidermolytic hyperkeratosis 2A, autosomal dominant
Parent terms: is a autosomal dominant disease; is a epidermolytic hyperkeratosis 2
